# CGGBP1 (CGG triplet repeat binding protein 1)

Organism: Homo sapiens
Source: ChEA3 tissue library, pancreas
Content: genes co-expressed with the factor in samples of this tissue

Co-expressed genes (300):
RAB14 LYSMD3 G3BP2 METTL14 KLHL2 ZNF770 GOLPH3 TDP2 PPP3CB PRRC1 CLCN3 NBR1 RYBP ARL8B KLHL9 DENND11 FAM8A1 ZMYND11 KIF3B BMI1 SPIN1 ARFIP1 SMARCA5 SACM1L CSDE1
EXOC5 KLHDC10 RCBTB1 LIG4 PGRMC2 OR2C3 BTRC ARB2A EFR3A LRP12 CCDC47 TM9SF3 FBXL17 MORF4L1 SPOPL LMBRD1 MTNAP1 API5 PRUNE1 AHCYL1 BECN1 MEGF9 TNKS2 SLC22A15 CHUK
MTMR6 PAPOLA ZHX1 PPP4R3B NR3C2 AKAP11 ATF2 CPNE3 MRFAP1 PJA2 SCARB2 CMPK1 PPP2CB NCKAP1 PUM2 NUDT12 GNA13 TRMT1L DYNLL2 CLDN12 MKLN1 CLINT1 NPTN YTHDF3 CREBL2
JAZF1 PDCD4 DNAJC6 NFIL3 ZDHHC2 ARL15 DCTN4 SLC39A6 NSF UBE2K SEPTIN2 KIDINS220 PKD2 ACVR1 OSBP JAK1 RGL1 PPP1CB RNF11 RPRD1A TOP2B USP7 TASOR ZNF420 TBC1D23
TMEM263 CMTM4 MMUT VAPB ZBTB33 IFNAR1 RIMOC1 RP11-554D14.2 AP5M1 RAD17 RB1 CREB1 CERK GOPC LAMP2 TRAM1 EFCAB14 SOCS5 GCG USO1 FBXO3 EIF4E3 ATP6V1B2 SCYL2 CASD1
YPEL2 GNB1 WASHC4 ZNF322 PNMA1 SOS2 SMAD4 ZNRF2 PAFAH1B1 TRIM23 ZFP3 MMGT1 CDK14 TRAPPC8 RRM2B GLRB TGOLN2 UBE2J1 CUL3 VPS41 ATP7A STXBP5 PPM1B ZNF354C PNRC2
KIFAP3 NR3C1 GRSF1 ZBTB6 ARHGEF3 ATRN LMBRD2 GPR27 UBR3 GTF2A1 NDFIP1 GMCL1 RRAGA KIAA0232 CDC50A CERT1 FHIP2A HIPK1 EFL1 NMD3 TRIQK BCL2L2 SOCS4 ARMCX3 HOOK1
SAP30L SH3GL2 HCFC2 CPD UBQLN1 SERINC3 MFAP3 PCMTD2 ZNF664 MGAT4A HNRNPH2 ITFG1 IKZF5 C21orf91 SUCO VPS54 PPM1A SGCB RNF6 ATP2C1 EPS15 SLC25A46 SNRNP48 GOLPH3L ELOVL4
TAF13 VAT1L SEC22B MAPK1 POLR2B FEM1B ZC3H7A CD2AP UFL1 CD46 STXBP3 EDEM3 MARCHF7 SAMTOR UNC119B CLTC SNX18 ZFAND5 MYO1D GUCY1B1 CD59 SPART BICRAL PIGN TEX2
PCNP C2CD5 AFF4 FBXW11 MAPRE2 PRKAR1A MSL2 SHOC2 ZBTB26 TMED7 EXOC2 CYB561D1 PAPSS2 SEC31A RIC8B NRDC CHGB HSD17B4 TSPYL4 UBXN4 ZC3H11A SGMS1 RAB3GAP2 ZBTB41 VPS37A
ADGRL4 PDCL ZNF697 IL6ST AFTPH MARCHF8 ENPP5 WASL TOM1L1 IGIP MEF2A NRCAM C5orf24 ZNF24 GOLM2 PAM RP11-835E18.4 COPB2 CLCN4 MPP7 PUM1 ZNF189 ZBTB38 WDR48 EIF4EBP2
ETV3 SSR1 PITPNA TBC1D9 WDR47 SEC62 SYT11 XBP1 LONRF1 GPBP1L1 SORT1 CAPN7 WDR82 ENPP4 GABPA OCRL HADHA SEC63 BMPR2 CNOT7 AP1G1 AGGF1 ACBD3 PREPL PIK3CA
